PMC3844397-1479-5876-11-198-S3.xlsx-Top Genes Up Engrafting tumors-Unnamed 2
Homo sapiens, Enrichr library Rummagene signatures

Study: PMC3844397
Set type: gene sets mined from supplementary tables of open-access papers
Resource: https://rummagene.com/

Labelled up (104):
IL17F WDR54 NDUFS8 ERP27 FGGY DCAF6 GNA11 MKI67 COPE BANF1 RAB1C PKMYT1 USF2 TRAPPC1 BRD4 CAPNS1 PPAT TMEM11 ZNRD2 NCAPD2 RBM42 CHD8 PDGFRA SHC4 RTL8C
RIMS2 SCAF8 DRG2 PITPNM1 RNF126 FKBP2 CCND1 ANKRD17 MUS81 PTBP1 KMT5B PSME3IP1 PLPPR5 EPHA4 RAB1B RNF7 GNAS ZBTB17 PPP1R14B KLF16 FADD UBXN6 RELA KAT5 KCNAB1
NUMA1 STRADA EIF1AD NUCKS1 PPP1CA PRRC2C SUMO3 PCDHB11 TLK2 PPFIA1 RTL8A DRD3 YIF1A RTL8B TMEM143 POLN KPNA1 UBXN1 PALB2 TAF6L SF3B2 CX3CL1 NRP2 DERA RAD23A
SRRM1 CDH15 CTTN DNPEP TUBB NF2 NCAM1 LSR ATL3 PDE4A SPAG7 DPP3 EXOC3L4 DTNA RNF43 LMNB2 RSPRY1 ASTN2 TK1 ESYT2 KDM5A TMEM179B MLF2 SRCAP FSCB
PRKAB2 GINS2 PPP2R1A PCDHB12
